Relations of Homo sapiens INHA in MSigDB transcription factor motif sets, through Pathway Commons

INHA has its expression controlled by ETS2; GATA1; GATA3; GTF2A1; GTF2A2; KAT2B; LEF1; LMO2; MAZ; MYOD1; MYOG; NFE2L2; PAX3; REPIN1; SP1; TCF3; TFAP4; VDR; ZBTB18.